Organism: Homo sapiens
Source: Harmonizome dataset GeneRIF Biological Term Annotations
Set type: biological term
Association: gene-biological term associations from literature-supported statements describing functions of genes
Measurement: association by literature curation

Genes (284):
ABCA3, ABCC8, ABCD1, ABHD6, ACP3, ADA, ADAM17, ADAMTS13, ADIPOQ, ADM, ADRA2A, ADSL, AGER, AGK, AHSG, AIP, ALB, ALPL, ANGPT1, ANK2, APC, APOA4, ASAH1, ATP2B3, ATP5F1A,
ATP8B1, BCAP31, BMP4, CALCA, CAMP, CANX, CASP3, CASR, CBS, CCDC88A, CCL3, CCL4, CCL5, CD14, CD274, CD34, CD36, CD74, CD93, CEACAM1, CEND1, CFLAR, CLCNKA, CLCNKB, CLDN1,
CLIC1, COL4A1, COMT, CPT2, CRP, CXCL12, CXCL8, CXCR4, CYP11A1, CYP24A1, DEFB4A, DMBT1, DNM2, DRD2, DST, DUOX2, EDN1, EGF, EIF2AK3, ELANE, EPO, ETV6, F2, F3, F5,
FAS, FASLG, FBN1, FCGR1A, FCGRT, FGF7, FGFR3, FLT3, FOLH1, FOXC2, FOXP3, FST, G6PC2, G6PD, GATA4, GATA6, GCK, GCSH, GH1, GHRL, GJA1, GJB2, GJB3, GJB6, GLDC,
GNAS, GPX1, GRIA1, GSK3B, GSTM1, GSTZ1, HBEGF, HBG2, HESX1, HIF1A, HLA-DRB3, HLA-DRB4, HMOX1, HNF4A, HRAS, HSD11B2, HSD3B7, HYMAI, ICAM1, IFNG, IGF1, IGF1R, IGF2, IGF2R, IL10,
IL12A, IL15, IL1B, IL1R1, IL1RN, IL24, IL27, IL2RA, IL6, IL7R, INHBA, INS, ITGAM, ITGB2, ITGB3, JAM3, KCNH2, KCNJ11, KCNJ4, KCNJ8, KCNQ2, KCNQ3, KDR, KISS1, KITLG,
KLF2, KLF4, KLHL41, KMT2A, KRT1, LAIR1, LALBA, LBP, LEP, LGALS3, LHX1, LIF, LMNA, MAP1LC3A, MAPK14, MAPT, MAT1A, MBL2, MECP2, MIR15A, MLLT3, MNX1, MOSPD3, MPZ, MRPS22,
MT-TS1, MTHFR, MUSK, MYC, NAGS, NDUFAF3, NDUFAF4, NEUROD1, NEUROG3, NFIA, NFKB1, NKX2-1, NKX2-2, NOS1, NOS2, NOTCH1, NPHP3, NPY2R, NR3C2, NRG1, NTF3, OPRM1, OSM, OTC, PAPPA,
PAX6, PC, PDCD1, PDIA3, PDX1, PEX12, PKD2, PKHD1, PLAGL1, PNPO, PON1, POU5F1, PRKCZ, PROC, PTF1A, PTGS1, PTGS2, PTPN6, PURA, RARA, RBL2, RFC1, RFX6, RORC, RUNX1,
S100B, SCN2A, SCN4A, SCN5A, SDHA, SERPINA1, SERPINC1, SERPINE1, SFTPB, SFTPC, SIGLEC9, SLC12A5, SLC25A13, SLC2A2, SLC30A2, SLC6A3, SLCO1B1, SMARCB1, SOD1, SOST, SOX2, SPP1, STAR, STAT3, STAT6,
STX1A, TALDO1, TBX19, TCF7L2, TERT, TFAP4, TGFBR2, THPO, TLR1, TLR2, TLR3, TLR4, TNF, TNFSF11, TP53, TP63, TRD, TREM1, TRG, TSFM, TSHB, TSHR, UCP2, UGT1A1, VASP,
VCAM1, VSX1, VWF, WARS1, WNT11, WNT5A, XIAP, ZFP57, ZNF335

Gene list: neonatal
A newborn child; especially: a child less than a month old. (BRENDA Tissue and Enzyme Source Ontology, BTO_0001762)
